# CREB3L1 (cAMP responsive element binding protein 3 like 1)

Organism: Homo sapiens
Source: ChEA3 tissue library, upper GI
Content: genes co-expressed with the factor in samples of this tissue

Co-expressed genes (300):
SPARC, FMOD, COL5A1, SLC60A1, COL1A2, APCDD1, MTRNR2L5, COL1A1, NEURL2, RP5-837I24.5, MSTN, VSIG1, PPIAL4E, CLDN18, TRIM50, GOLGA8VP, GATA6, GLYAT, RP11-79P5.10, ATP4B, HPR, JUN, GPC3, HMGB3P22, RHCE,
TMEM98, CBLIF, ANGPTL6, RARRES2, PDIA5, ZNF876P, SSR2, IRF1, LIX1L, FOSB, RP11-543E8.2, VILL, CTA-85E5.6, AC012066.1, WDR19, PCOLCE, CAPN6, TENT5A, ESRRG, EFNA5, TAMM41, ANXA10, FMO5, ATP4A, L1TD1,
MFAP4, LTBP4, PEG10, RPL21P135, EGR1, HMGCS2, SERPINA4, RPL12P42, GTF2IRD2B, SHISA3, OGN, AC243756.1, SYT15, HMX3, SUCLG2, NUDT6, IFI6, VSIG2, COL27A1, SIK2, TMPRSS2, RP11-366M4.11, ANGPTL2, UQCRH, SULT1C2,
MIA2, CNOT4, FGD5, PLAGL1, TSPAN8, COL14A1, RP11-114H23.3, UGGT2, AC074019.2, MINAR2, FBLN1, KCNE2, MYRF, GCNT2, UNC5CL, PXDN, IGSF1, CLK1, CCNB2P1, ZCWPW1, SUMF1, TYK2, GCA, RP11-366I13.3, HMGXB4,
AC234582.1, SALL4P5, ZNF648, FUT8, CXCL12, RPL3P1, CAV3, WI2-89927D4.1, RGL3, OR7E154P, CCDC142, CKMT2, ABI3BP, GPRC5C, MTUS1, LCE2B, ARMCX4, ASPA, BCL2L14, FAM43B, LYZ, KCNJ16, PLD3, GIMAP6, FKBP14,
PEAR1, KLF4, INAFM1, LOXL1, ALG6, OPRL1, RP11-234A1.1, COPZ2, MAGI1, SGCD, ELN, SLC18A2, FUCA2, NHERF2, ZDHHC23, RPL18AP8, MYOZ3, RPS20, PLAC9, RSL24D1P8, TCF21, RP11-196I18.3, RPL17P33, NFKBIZ, GATA4,
SLC4A4, EPB41L2, PSCA, SAV1, ACOT1, UGT8, COL6A5, RP11-347H15.2, COL16A1, TAOK3, UNGP1, LRRC17, LRIG3, FAM110B, ZFP36L2, RFLNA, RP11-494K3.2, ZNF90, FO538757.1, NAGPA, FOXP4, ATP6V1G1P7, ERG28, IER2, MUC6,
GNRH1, BET1, LOX, RPS16P9, G0S2, KRT8P30, DLK1, CTSE, RP11-641C17.2, COMP, SLC16A4, NR2F1, FKBP11, CCNG1, TRPC1, CNKSR3, NAP1L1P3, CLDN11, RO60, SPIB, PLPP3, MED19, ELL3, PPM1H, RP11-686D22.3,
TMEM176B, ACSM6, TFF2, HPN, PRDM16, RPS13, GNG12, IGFBP5, IL11RA, NFATC4, CYSTM1, RP11-209M4.1, TOX3, RP11-632K20.7, SMAD6, RPL3P4, RP11-305M3.2, ZKSCAN5, FSTL1, SNX4, HIF3A, GPBP1, CA8, LAMA4, KCNAB3,
GOLM1, RP11-612J15.3, RP11-777F6.3, AC118758.1, ZNF514, DAP, MMD2, RP11-574M7.1, MGAT4EP, GATA5, CCN1, SHFL, RAB34, CARNS1, NEXN, RP11-40A7.2, CTD-2021A8.3, RPL9P2, YKT6, VSTM4, UGT2A3, AC234582.2, ARMCX2, PI4KAP1, RP11-569A2.2,
KCNQ1, DNMT3A, DCAF12L1, PABPC4L, GSDMB, SDC2, RHBDF1P1, NAA38, COL6A1, CPA2, ROCK2, TAS2R30, FLT3LG, HS2ST1, CLIC6, POU3F4, TRIM73, AC093787.1, SECISBP2L, LIFR, ARHGAP20, MTND4P7, MAGED2, SLC25A31, RP11-109L13.1,
ZNG1F, ZNF432, SULT1E1, SIRT6, RFC1, FOXQ1, ZNF33A, NID1, ADAMTS4, B4GALNT3, PMP22, ZNF385B, CARD8, ZIM2, LIPH, SLC26A3, GPR4, SMARCE1P2, ZNF83, RP11-26H16.1, CCDC174, RPL36AP48, AC104076.2, RP11-613H2.2, CYP2C9
